Gene list: JM1 HAEMATOPOIETIC AND LYMPHOID TISSUE TenPx38
Species: Homo sapiens
Database: Enrichr library CCLE Proteomics 2020
Set type: proteins with high abundance in a cell line or tissue by mass spectrometry
Resource: https://portals.broadinstitute.org/ccle

Genes (1063):
GALK1, CKS2, FN3KRP, RET, RRP15, RCCD1, DOK3, GINS2, C9orf40, PROSER3, PMF1, SDCCAG8, RDH14, REL, NIT2, PSMB7, EZHIP, C22orf39, SNAPIN, DYNC2H1, SF1, ZNHIT3, CNBP, PPFIBP2, GPX1,
MDH2, RBBP7, LIPE, PABPC1L, SPINDOC, DCTN2, CZIB, ENY2, GRAP, RNF169, GABPB1, ZWINT, UBOX5, EDC3, DNAJC24, GMEB2, ACYP2, RELB, PCDHGB1, SRSF9, CFL1, CHMP5, SDE2, AR, FAM32A,
NKX2-2, MBNL1, RAE1, SRCAP, MIS18BP1, ZNF770, BCOR, RYBP, PLD4, ZBTB14, MNX1, MED29, ZC2HC1A, UFM1, DYNLRB1, INO80C, SF3B4, SUGP1, HINT1, LAMP5, TNFRSF13C, RPA3, ABI1, SCAF11, LATS1,
GPATCH2, PRMT7, H2AC21, SNRNP40, SPC24, PYM1, ZFAND6, NCOA3, E2F4, ZNF580, BCL10, MTIF3, POLR2C, N4BP2, NRF1, MBD6, IRAG2, SLC4A1AP, GGA3, HNRNPH2, IRAK4, PPID, EIF3G, TOX4, SH3GLB2,
CUTC, PFN1, HHEX, ARHGAP28, GTF2F2, IKZF1, GMNN, DNAJA1, YRDC, ZNHIT1, CIRBP, DNAJC8, CUEDC2, GATC, NUP98, CKS1B, ZNF146, PEBP1, IKZF4, CBX1, PPIA, TSR2, EIF3I, PLEKHO1, UPRT,
SELL, RPS28, RAVER1, ZFAND1, NUFIP2, SKA3, GPBP1, RBM4, TAF10, IFT27, WNT16, MND1, CCDC174, HMCES, MRTFA, NCOA1, GPSM3, PFDN6, BICRAL, MNT, HELZ, FAM53B, HDAC9, CDC26, CRTC3,
ZNF768, VPS72, ZNF250, RGS19, BCAS2, TAF9B, LIN37, HLA-B, MED26, ZNF706, UBL4A, KRT8, SMNDC1, HNRNPA2B1, GRB2, PSME3IP1, PMF1-BGLAP, LARP4, MS4A1, NSL1, EDF1, ARL3, PCBD2, TRIR, BLNK,
TCEA1, RBMXL1, HYCC2, PRICKLE2, IRF4, E2F5, MTRFR, CEP55, PCDH19, DENR, PDCD5, NOSIP, PCNP, BORCS7, MSI2, WTAP, C1orf52, NATD1, NCOA5, POLR2I, ELF4, CHMP4A, UBE2J1, SRSF1, NUP153,
UBE2L3, DNAJB1, TAF7, NUBP2, MAPKBP1, SOX4, RBM4B, C2orf68, DCAF7, PPP1R35, VEZF1, EIF5A, CD72, ZFP36, TBCA, YAF2, GPS2, DMAC2, RFXAP, ZNF746, FOXK2, UFC1, MKI67, SNX22, IKBKG,
AIP, TAF8, BDP1, CACYBP, ATF5, CDPF1, CETN2, EP400P1, NFATC3, HAUS1, FBRSL1, SNW1, FOXO1, SELENOH, PFDN1, CENPC, NHP2, NFKBIE, SCAF4, RBM17, ARL14EP, BAP18, CRTC2, TNIP1, DNAJC12,
GLRX, ZRANB3, SRI, SLU7, VPS4A, ACP1, GABARAPL1, HDIP1, BLOC1S2, RTF2, CASC3, POLR2M, COL9A3, COA5, UBXN1, TNNC2, MRPL53, MRPS25, TSLIG2, CEBPG, VPREB3, SOD1, GLRX2, HCLS1, MIS18A,
ZC3H10, GPALPP1, CYB5R2, DDX17, RNASEH2C, TMPO, ZHX2, ALKBH5, KIAA1143, ELOC, SORCS1, SKIC8, RCSD1, CARHSP1, RPS21, UNK, C3orf38, RNF114, UPF3A, SNRNP70, SP1, ZNF646, C19orf53, GPATCH11, TOX2,
CHTF8, ENDOV, RPS12, ZNF143, GEN1, RBM33, CHAMP1, HMGN1, BCL7A, POU2F1, EVL, H2BC1, POU2AF1, MECP2, TBCB, EZR, ZNF704, HNRNPH3, EGLN1, PSMC3, TCF3, TAF4, NSMCE1, PABPN1, POLR2J,
PLEKHA2, BORCS8, DAZAP2, PHF5A, PELI3, WDR74, JPT2, SRSF2, TSPY10, NFATC4, RMI2, S100PBP, EXO1, ZNF184, ING5, CHD9, STMN4, SNRPC, MDC1, BORCS6, KCMF1, POLR2F, BAG1, ASXL2, CRIPT,
TBC1D1, RERE, LSM14A, RFX5, GGT6, ZKSCAN4, BTF3, CHMP4C, SSBP2, CBX3, STMN2, CSPP1, PBDC1, SYNRG, ID3, ZNF207, NUTF2, HNRNPH1, C19orf25, NFX1, KRCC1, HNRNPAB, CRLF3, TRIAP1, TARBP2,
RTEL1, THOC6, SOX12, TIAL1, INSM1, STAU1, CPLX1, PCNA, COMMD6, CNTROB, E2F8, PCBP2, BLOC1S5, DDT, SGTA, HNRNPD, MEF2D, SPA17, ARPP21, ETAA1, SAXO6, C1orf50, ERCC6L, ZNF740, PRKRIP1,
XIAP, SPIN4, ATXN7L3, UBN2, MED10, PDAP1, THAP1, HIPK1, KLF12, SUB1, CSTF2, SUMO3, NUBP1, HSPE1, BLM, E2F3, RNF187, TMCO1, LDB3, CXCR4, ATXN2L, CDV3, UBE2A, ACIN1, FBXO5,
SLIRP, UBE2G1, PGLS, BIRC5, UBQLN4, MEAF6, KIAA1328, IGLL1, HNRNPL, VCPKMT, MDM4, LEF1, CFAP298, INPP5D, RAB3IP, ZNF830, WASF2, BIN3, PPM1A, BANP, GTF2H5, KDM3A, ADA, CEP170, RNF220,
LENG1, GEMIN7, CDCA5, SLBP, PLAGL2, PABIR1, HMGB2, RBM42, ZMAT2, PDHB, ODF2, CAPN13, MCMBP, PCMT1, CBFB, WBP11, ALMS1, RNASEH2A, LIN54, TCL1B, GTF2A1, RNF113A, RIMS3, SENP7, TIMM13,
ZBTB18, HNRNPF, HCFC1, ABITRAM, BLOC1S1, CENPQ, RELA, BCKDHA, MTF1, ARHGEF18, PDRG1, KIAA1549, ZNF511, TPM3, MEX3C, SRSF7, TMC7, ZC3H11A, ZMYND19, ATF1, CENPT, RNF115, LYPLA1, KAT6B, CLEC2D,
RPLP2, METAP2, MICAL2, TATDN3, PAX5, AIDA, CD19, ZNF574, ASPSCR1, ACTMAP, LTO1, PSMC3IP, CDCA2, PPIH, IGKC, FAM53C, CHCHD2, GMFG, TTC9C, RASSF6, BUB3, BRD4, ARHGEF7, PPIL1, GATAD2B,
PCNX1, METAP1, EIF1, ZC3H8, BLOC1S3, WDFY3, L1TD1, UBFD1, MYL4, SNX3, LIMD1, ERP29, MSL1, NDUFS4, ZNF273, TCL1A, TRIM72, TES, NT5C, TMEM131L, IKZF3, UBE2N, UBXN2A, SIK3, TBC1D5,
ATF2, MZB1, YY1, SAFB, CEP128, BCAS4, SFPQ, MNAT1, BACH2, GPM6A, HROB, CPAP, GLCCI1, MTPN, NSD1, H2AC18, NUDT1, UBE2R2, INCENP, RPAIN, NSMCE2, PAGE1, PPP1R18, RBM14, MRFAP1,
SCNM1, GIGYF2, TRPT1, ABLIM2, DVL3, SEPHS1, ZEB2, SRA1, UFD1, TAF15, NAA38, AHDC1, LIMD2, CHMP4B, SNX12, NDUFA2, RBM12, ADRM1, FUBP1, FAM110A, RHBDF2, ENKD1, PPIE, COX19, CETN3,
GAB1, AAMDC, LAMTOR5, EIF5A2, HMGB1, TTC1, PGK1, IRF2, KMT2B, CIAO2B, FH, NKAP, GTF3A, CWC25, G3BP1, BKGD, CREBZF, ARID5A, MRGBP, TMEM134, SELENOF, KHSRP, GAS7, PM20D2, SF3B5,
PRPF4, GLOD4, ZC4H2, POLD2, CEP112, CD2AP, HNRNPDL, C1orf35, PPA1, RBBP6, NFYA, BMF, CD79B, ZNF484, PHF10, ZNF318, RPAP3, MARF1, NUP42, SWSAP1, RESF1, HLA-DMB, COPS8, SMN1, YBX3,
GCSH, TPI1, ASH2L, PCBP3, SS18L2, EIF6, MYL6B, HNRNPUL1, PRDX1, ATP5F1D, HDGF, DAZAP1, MRPL55, RBMXL3, XIRP1, KRABD3, LUC7L2, IQCN, NCOA6, PAX2, AIMP1, MPHOSPH9, EIF4B, RBIS, TAGLN2,
ZC3H12D, FAM107B, ZMIZ1, EID2, ERH, PJA1, GPANK1, HNRNPA3, BRD7, CTSS, KLF13, CORO7, TNRC6C, FUS, PSMD10, RBM27, BCORL1, TCF4, AFF3, ZC3H4, CDC25B, SNRPB, ELF2, STEEP1, PSMD4,
NFATC2IP, RPLP1, CD48, CEP192, SP3, UBE2NL, ZNF414, HNRNPA0, AGFG1, MRPS18C, SUPT4H1, PFDN5, ASH1L, SAP30, BANF1, CHCHD7, NOP10, MAZ, PABIR2, ZFP62, RNF10, KIZ, TIPIN, PLIN3, CBFA2T3,
ZNF48, ANAPC16, DCTN6, MRPL54, UTP14C, MRNIP, GINS3, HJURP, FKBPL, DCP1A, SMUG1, ZNF367, SAP18, IKZF2, NRK, DUT, KLF16, IGLC2, SP4, SSX1, NFATC2, DCP1B, MYL12A, ETV6, ANKRD10,
DPF2, CCDC117, CDKN2C, KHDRBS1, TRIM37, ARHGAP24, GMFB, HMGN2, OBI1, RNF126, FAM204A, NUP43, MZT2A, UBE2D4, CCNT1, KXD1, STMN1, IRF2BP2, CIZ1, TPX2, NCKAP5L, UBBP4, HLA-DMA, PRRC2A, DENND3,
UROS, CBLB, C15orf40, NGLY1, HDAC7, NDUFV2, RING1, DNAAF2, CSRP2, FABP6, AVEN, GTSF1, PQBP1, SS18, VRK3, GORASP2, POLE4, MED8, ACD, STIP1, MBLAC1, DSN1, MIIP, ATF7, UQCC2,
SMG7, NKAPD1, SF3A2, NDUFS6, GNG7, HNRNPK, PPM1H, ESS2, UBALD1, PPHLN1, PRRC2C, ETS1, MED28, CPSF6, ADI1, HSD17B10, PACS2, DTL, SNU13, IQSEC1, PIH1D1, SCAF8, RBMS1, LCOR, PRCC,
CECR2, NUP50, BOD1L1, POLR3K, MBD2, ATF6B, CCDC180, PRKRA, MPPED2, PAN3, PSPC1, C9orf78, ARPP19, STX7, DR1, BAHD1, ESD, DAPL1, BTAF1, PLP1, POMP, CD79A, RAPGEF6, YDJC, ALYREF,
ZNF408, PIN4, HDAC5, CORO6, SECISBP2, FOXJ3, RBM23, CREG1, MCTP1, FGFR1OP2, PARP1, UBE2F, PPP1R8, SUMO2, TMEFF1, ZNF3, RBM7, DNAJB14, TET1, UIMC1, USF1, MYBL2, WBP2, CPSF4, DLL3,
SRSF3, MIB2, WIPF1, TJAP1, CBLL1, PA2G4, ZNF839, LSM5, TRIM8, HLA-DPA1, PHGDH, ZFAND3, FCRLA, ATP23, JMJD1C, PHF8, MAT2B, SH3BGRL, JUND, PELI2, FBRS, SPIN1, TACC3, WASH2P, CDK2AP1,
SIT1, RBBP8, TTC7B, RNF146, CCSER1, UBQLN2, ATP6V1G2, HMGB3, NRBF2, JCHAIN, SF3B2, R3HCC1L, ZNF296, RPS27A, NSRP1, MED22, RASSF2, POLK, ALPK2, KIF18A, LSM4, CBX5, CMC4, NTPCR, ZNF507,
OTUD5, RAD23B, BCL2L11, SYF2, HNRNPA1, USF2, BOP, GATM, FLYWCH2, MAN2C1, ITSN2, CCDC150, TNRC6B, ACTL6A, PCLAF, TRAFD1, ANKHD1, ARPC5L, HAGH, PKNOX1, MBD3, CREB1, SPAG7, CD53, FSAF1,
DNAJC7, DNAJC9, IRF2BP1, SUMO1, PSMF1, HENMT1, UBA52, NECAP2, CWC15, ZNF711, UBE2D2, CARD11, BACC1, NFATC1, RBMX, MYG1, MCRIP1, PARK7, MRPL57, CGGBP1, NELFE, NIT1, ENO1, NDUFA7, DNAH3,
FKBP3, ENSA, EWSR1, CUTA, PIN1, RXRG, RANGRF, CARD8, THYN1, HSH2D, TEN1, PDLIM1, ST13, PHYHD1, LSM7, MAML1, EIF4H, UBAP2L, STK32C, ITPA, VPREB1, ENOX1, MEF2A, SF3B6, SSH2,
EOLA2, UBQLN1, PTTG1, KIFC1, SP2, PFDN2, ZNF281, NDUFS5, TTLL4, NUSAP1, PER1, FLI1, SMAD1, LSM6, ARHGAP11A, CCDC12, THUMPD2, UBE2T, UBE2C, INIP, AKIRIN2, NSFL1C, OTUD6B, SIKE1, PRR3,
KCTD2, VBP1, MASP2, ZNF516, NEDD8-MDP1, UBE2I, RNF41, ZNF33A, NDUFV3, TPD52, ZNF217, ELF1, TADA3, SRRM1, RUNX1, KHDC4, RANBP1, TROAP, UPF3B, RAD51AP1, MPLKIP, H2AX, CDCA3, CCDC50, SRSF8,
GATAD2A, SAFB2, RBM48, HEBP2, ZCCHC8, CCS, MDP1, CCP110, SERBP1, IL16, MAP7D3, DHFR, MTNAP1
